Breast_Troester06_34genes-down-sham-ZR75-1
Homo sapiens, GeneSigDB

34 negative significant genes in sham-treated ZR-75-1 cells removed AGI_HUM1_OLIGO from probe id column  splitted right column into Description and GeneBank/RefSeq Id

Tissue: Breast
Study organism: Human
Platform: Agilent_Human1A
Source paper: PMID 17150101, TableS1k1

Genes (22):
ABAT, AMIGO2, ARHGAP26, ASB5, CDKN1A, DACH1, FABP6, FURIN, GSDME, MAN1C1, NELL1, NFKBIZ, NLGN1, NR2F1, NUCB2, OPTN, RPS27L, SERPINA1, SORBS2, TFF3, THRSP, Z83851.1
